# DNA-templated transcription, termination (GO:0006353)

Organism: Saccharomyces cerevisiae
Source: YeastEnrichr library GO Biological Process 2018
Set type: genes annotated to a Gene Ontology biological process

Genes (28):
- RPC11 (DNA-directed RNA polymerase III core subunit RPC11)
- CFT1 (cleavage/polyadenylation factor CFT1)
- SEN1 (DNA/RNA helicase SEN1)
- CTR9 (Ctr9p)
- RPA12 (DNA-directed RNA polymerase I core subunit RPA12)
- PCF11 (Pcf11p)
- SET2 (histone methyltransferase SET2)
- ESS1 (peptidylprolyl isomerase ESS1)
- RPB3 (DNA-directed RNA polymerase II core subunit RPB3)
- BUR2 (Bur2p)
- ISW2 (DNA translocase)
- RAD6 (E2 ubiquitin-conjugating protein RAD6)
- LEO1 (Paf1-complex subunit LEO1)
- NSI1 (Nsi1p)
- YSH1 (cleavage polyadenylation factor subunit YSH1)
- FKH1 (forkhead family transcription factor FKH1)
- ISW1 (chromatin-remodeling ATPase ISW1)
- PAF1 (Paf1p)
- SUP45 (translation termination factor eRF1)
- RTF1 (RNA polymerase-associated protein)
- GRC3 (polynucleotide 5'-hydroxyl-kinase)
- CHD1 (chromatin-remodeling ATPase CHD1)
- SUB1 (chromatin-binding transcription coactivator SUB1)
- SSU72 (RNA polymerase II subunit A C-terminal domain phosphatase)
- SRB5 (Srb5p)
- REB1 (DNA-binding protein REB1)
- GRS1 (glycine--tRNA ligase)
- RPB11 (DNA-directed RNA polymerase II core subunit RPB11)
